Organism: Mus musculus
Source: miEAA, GO Annotations indirect mature

microRNAs (6):
mmu-miR-149-5p, mmu-miR-1a-3p, mmu-miR-206-3p, mmu-miR-30e-5p, mmu-miR-34b-5p, mmu-miR-362-5p

microRNA set: negative regulation of post-transcriptional gene silencing by RNA (GO:1900369)
